Orotic aciduria type 1
Homo sapiens, Enrichr library Rare Diseases AutoRIF ARCHS4 Predictions

Set type: genes associated with a disease
Resource: https://amp.pharm.mssm.edu/geneshot/

Genes (200):
TRIP6, PA2G4, CLPTM1L, TEAD4, SIVA1, CCT4, EIF5A, MTHFD1, SLC7A5, CPS1, RPL12, PRDX1, EBNA1BP2, MAGOH, CDC20, MRPL37, WDR5, CDKN2A, EIF4EBP1, PRELID1, CLUH, AP1M2, SPR, BMPR1AP2, UNC79,
SLC25A1, PTBP1, SLC39A1, CCDC86, HPD, EXO1, C1QBP, ENTR1, HSPD1, SELENOI, PDIA6, ZMYND19, CKS1B, HSD17B10, UBE2M, MYBL2, NME1, SLC27A4, LSR, PRPF19, PRDX6, NDUFS6, RCC1, RPL27, MRPS15,
IFRD2, STOML2, PAICS, HNRNPF, MRPL11, APRT, AURKAIP1, AHCY, SHMT2, RAB29, GEMIN5, SRM, TIMM23, MCM4, PKMYT1, DDT, GADD45GIP1, FASTKD4, OR7E7P, TRIM28, UBA52P6, RRP36, CCT7, PHB1, SHMT1,
MRPL21, ACY1, SLC25A10, HSD17B4, NDUFAB1, GPATCH4, FKBP4, PYCR1, EIF1AX, MRPL23, CBS, MISP, TMEM214, NME2, COMTD1, CCT6A, NPM3, CCT5, SENP3, BFSP1, TST, PDHA1, RNPEPL1, FEN1, HDGF,
CHCHD10, HMX1, DDX54, PRSS8, TK1, POP7, MDH2, ERMARD, PPIA, GLP2R, DCXR, CCT3, PTGES2, BRIX1, LSM4, PPP1R14B, PARP15, UBE2S, MCM2, LONP1, NR2F6, TARS1, TOMM5, TUFM, ALYREF,
ADRA2C, TRIP13, NPM1, AC009299.5, BACE2, RAN, UBE2FP3, SAMD11, SIGMAR1, TRAP1, SLC25A13, MCM3, TBX21, SNRPD3, MRPS34, CLDN7, HASPIN, WDR77, ISOC2, SERBP1, NHP2, SLC25A5, TSKU, NAA10, RPL8,
KIR2DL1, TOMM40, NOLC1, GMNN, EIF3B, RCC2, PRDX4, PES1, KIF26A, PCK2, RANBP1, TRAF7, PHB2, SLC22A3, HOXD13, PARP1, PLCB3, ALPI, RHOV, SLC39A14, CDT1, NDUFAF8, CENPW, PHGDH, AC090498.1,
SLC16A1, MRPL51, TTLL12, H1-2, E2F1, HNRNPAB, MRPL12, SNRPB, PSMG1, MGST1, NT5DC2, CYC1, YBX1, NSUN2, ECHS1, ATAD3A, CDC6, UTF1, FOLR1, RPL30P13, RAC3, ADRM1, ARHGEF16, CTPS1, BARX1
